# TG(18:0/20:4(8Z,11Z,14Z,17Z)/20:3(5Z,8Z,11Z))

Organism: Homo sapiens
Source: Harmonizome dataset HMDB Metabolites of Enzymes
Set type: metabolite
Association: protein-metabolite associations by manual literature curation
Measurement: association by literature curation

Genes (34):
APOA1, APOA4, APOA5, APOB, APOC3, APOE, CD36, CEL, CES1, CETP, CPT1A, CPT1B, CPT2, DGAT1, DGAT2, LIPA, LIPC, LIPE, LIPF, LIPG, LPL, MGLL, MOGAT1, MOGAT2, MOGAT3,
MTTP, P4HB, PLB1, PNLIP, PNLIPRP1, PNLIPRP2, PNPLA3, PNPLA4, SLC27A1

Link: http://www.hmdb.ca/metabolites/HMDB45352
